Organism: Rattus norvegicus
Source: Rat Genome Database disease ontology annotations
Evidence codes: ISO sequence orthology

Genes annotated directly (16):
- Ache (acetylcholinesterase): ISO PMID:17986328
- Adrb2 (adrenoceptor beta 2): ISO PMID:10606977
- Cfb (complement factor B): ISO from CTD PMID:6605118
- Chrm1 (cholinergic receptor, muscarinic 1): ISO PMID:17764462
- Cxcl10 (C-X-C motif chemokine ligand 10): ISO PMID:15843529
- Cxcr3 (C-X-C motif chemokine receptor 3): ISO PMID:15843529
- Esr2 (estrogen receptor 2): ISO PMID:15661863
- Fas (Fas cell surface death receptor): ISO from CTD PMID:15169653; ISO PMID:23043710
- Il2rb (interleukin 2 receptor subunit beta): ISO PMID:20728947
- Musk (muscle associated receptor tyrosine kinase): ISO from CTD PMID:22981737 | severity, ISO PMID:26025053 | treatment, ISO PMID:22218276
- Pomc (proopiomelanocortin): ISO from CTD PMID:4323972
- Ptpn22 (protein tyrosine phosphatase, non-receptor type 22): ISO PMID:19693092
- RT1-Ba (RT1 class II, locus Ba): ISO PMID:10593018 | susceptibility, ISO PMID:19561379
- RT1-Bb (RT1 class II, locus Bb): ISO PMID:10593018 | susceptibility, ISO PMID:19561379
- RT1-Db1 (RT1 class II, locus Db1): onset, ISO PMID:15003812 | susceptibility, ISO PMID:21924912
- RT1-Hb-ps1 (RT1 class II, locus Hb, pseudogene 1): ISO from CTD PMID:17956852

Further genes annotated to more specific terms (14):
- Arpc5 (actin related protein 2/3 complex, subunit 5)
- C3 (complement C3)
- C6 (complement C6)
- Cd40lg (CD40 ligand)
- Chat (choline O-acetyltransferase)
- Chrna1 (cholinergic receptor nicotinic alpha 1 subunit)
- Ctsl (cathepsin L)
- Cxcl9 (C-X-C motif chemokine ligand 9)
- Il15 (interleukin 15)
- Il23r (interleukin 23 receptor)
- Il2ra (interleukin 2 receptor subunit alpha)
- Il4r (interleukin 4 receptor)
- Myog (myogenin)
- Rapsn (receptor-associated protein of the synapse)

Disease: myasthenia gravis
An autoimmune disease of the nervous system that has material basis in antibodies to acetylcholine receptors at the neuromuscular junction, has symptom ptosis, has symptom diplopia, has symptom dysphagia, has symptom dysarthria, has symptom muscle weakness and has symptom shortness of breath.
Identifier: DOID:437
Synonyms: generalized myasthenia gravis
Parent terms: is a autoimmune disease of musculoskeletal system; is a autoimmune disease of peripheral nervous system; is a neuromuscular junction disease
Child terms with annotated genes: congenital myasthenic syndrome 6 (1); Experimental Autoimmune Myasthenia Gravis (17)
